Zinc transporters
Homo sapiens, Harmonizome dataset Reactome Pathways 2024

Link: https://reactome.org/PathwayBrowser/#/R-HSA-435354
Set type: pathway
Association: protein-pathway associations from curated pathways
Measurement: association by literature curation

Genes (15):
SLC30A1, SLC30A2, SLC30A3, SLC30A5, SLC30A8, SLC39A1, SLC39A10, SLC39A14, SLC39A2, SLC39A3, SLC39A4, SLC39A5, SLC39A6, SLC39A7, SLC39A8
